GO term: positive regulation of immune response
Species: Rattus norvegicus
Database: Gene Ontology annotations
Description: Any process that activates or increases the frequency, rate or extent of the immune response, the immunological reaction of an organism to an immunogenic stimulus.
Identifier: GO:0050778
Synonyms: up regulation of immune response; up-regulation of immune response; upregulation of immune response
Parent terms: is a positive regulation of immune system process; is a positive regulation of response to stimulus; is a regulation of immune response
Regulates: positively regulates immune response
Child terms with annotated genes: activation of immune response (363); positive regulation of adaptive immune response (148); positive regulation of type 2 immune response (17); positive regulation of immune response to tumor cell (26); positive regulation of inflammatory response to antigenic stimulus (20); positive regulation of humoral immune response (25); positive regulation of mast cell activation involved in immune response (1); positive regulation of eosinophil degranulation (2); positive regulation of neutrophil degranulation (5); positive regulation of memory T cell differentiation (6); positive regulation of innate immune response (339); positive regulation of T-helper cell differentiation (23); positive regulation of antigen receptor-mediated signaling pathway (29); positive regulation of Fc receptor mediated stimulatory signaling pathway (7); positive regulation of plasma cell differentiation (4); positive regulation of T cell activation via T cell receptor contact with antigen bound to MHC molecule on antigen presenting cell (3)
Aspect: biological process
Further genes annotated only to more specific terms: 670
Evidence codes: IBA biological aspect of ancestor; IEA electronic annotation; IMP mutant phenotype; ISO sequence orthology; ISS sequence or structural similarity

Genes annotated directly (6):
- Gpr31 (G protein-coupled receptor 31): involved in, ISO
- Il15 (interleukin 15): acts upstream of or within, ISO | involved in, IBA
- Mif (macrophage migration inhibitory factor): involved in, IMP PMID:10617911
- Mir136 (microRNA 136): involved in, ISO
- Pla2g1b (phospholipase A2 group IB): involved in, ISO
- Tgfb2 (transforming growth factor, beta 2): involved in, ISS; ISO

Genes annotated directly: involved in, IEA (6):
Cd86, Fadd, Ifnl1, Ifnl3, Nlrp10, Ptprj

Genes annotated directly: acts upstream of or within, ISO (4):
RT1-DMa, Ctsg, Fcer1g, Elane

Genes annotated directly: involved in, IBA (7):
- RT1-Db1 (RT1 class II, locus Db1)
- Rsad2 (radical S-adenosyl methionine domain containing 2)
- RT1-B (RT1 class II, locus B)
- RT1-Bb (RT1 class II, locus Bb)
- RT1-Ha (RT1 class II, locus Ha)
- B2m (beta-2 microglobulin)
- RT1-Ba (RT1 class II, locus Ba)
